Organism: Drosophila melanogaster
Source: Gene Ontology annotations
Aspect: biological process
Evidence codes: TAS traceable author statement

Genes annotated directly (3):
- gro (groucho): involved in, TAS PMID:10648226
- her (hermaphrodite): involved in, TAS PMID:10648226
- Sxl (Sex lethal): involved in, TAS PMID:10648226

GO term: sex determination, primary response to X:A ratio
The developmental process in which an organism interprets its X to autosomal chromosomal complement.
Identifier: GO:0007541
Parent terms: is a developmental process involved in reproduction; part of primary sex determination, soma
